PRDM4 (PR/SET domain 4)
Homo sapiens, ChEA3, GTEx co-expression library

Content: the 300 genes whose expression follows the factor's most closely across GTEx samples

Co-expressed genes (300):
UTP25, MED1, SPTLC1, ZNF845, PALB2, ZBTB24, DUSP12, TAF1B, AIRIM, STAG1, TAF2, PPP1R8, ZNF426, INO80, ZNF623, TGFBRAP1, ZNF699, ICE1, PWP1, CHAMP1, GTF2H1, HOXA1, SNAI2, SBF2, UTP14A,
ITPRIPL2, FRMD6, VPS26A, ZNF416, PSMD5, RRAGC, NSMAF, ACBD3, AP4E1, NCK1, MTX3, RIMOC1, ZNF28, VPS4B, SMCR8, MEAK7, NIP7, STXBP5, HMGN3, SMG8, WASHC5, DHX33, TMEM205, ZNF501, CTTNBP2NL,
CWC22, TGS1, MED13L, COMMD2, RNF6, MCMBP, CTCF, GTF3C4, ZNF468, BRIX1, BOD1L1, HTR7P1, DDX6, ANKRD13C, DHX8, XYLT1, PBRM1, SLC25A43, ANKRD28, ZNF770, LINC01117, ZNF45, DPP7, POLR1F, SCAF8,
RAB35, ZZZ3, SRP72, CD109, YTHDF2, SPTY2D1, KIRREL1, ZNF134, CMKLR2, ZNF317, PHAX, ATXN1L, WASHC2C, VIRMA, HPS6, HEATR1, TCP11L1, AGAP2-AS1, ZNF322, MMP14, UTP23, ZBTB6, XPC, ZNF354C, NIFK,
CSNK1A1, UTP15, SLC1A5, EEA1, ULBP1, FBXO28, PSME3, CRK, ZNF669, ZSCAN25, ZNF430, HMGXB4, BTBD7, SLK, MAK16, ALKBH8, PURB, KNOP1, SLC7A1, RNF169, DCLRE1B, VGLL3, SRFBP1, AZI2, RC3H2,
CDYL, DSE, API5, MTPN, SLC25A24, RND3, RALGAPB, AFG2B, CCS, FAT1, HOXA10-AS, NUP54, TMTC3, LCMT2, AQR, RAB3GAP1, BCL9L, NOM1, MYOF, ULBP3, CHD9, WDR43, ASH1L, UBE4A, EPRS1,
UTP20, ADAM17, HMGN4, BCL2L2-PABPN1, PCDH18, PKN2, OXSR1, REV3L, SPIN2A, DDX18, HOXC8, POLR3C, NOL11, ZNF286B, LINC01960, AMOTL2, GNAI3, DHX29, DNAJC13, ZNHIT6, KLHL9, XXYLT1, COA7, NCOA6, PDCD6IP,
SMARCE1, GNG12, ANXA2, RPL7L1, FAF2, POMK, HOXC-AS2, VANGL1, WDR82, ABL2, RIOK2, USP8, ABRAXAS2, ZNF670-ZNF695, KRR1, BRCC3, IFT27, GTF2H3, PITPNB, DBR1, EIF3A, WRN, USP34, IFNE, NUFIP1,
BLOC1S4, TWF1, SRGAP2C, LINC01465, OAZ2, GARS1, ANKRD12, TMEM43, QSER1, GATC, TRIM44, TMEM219, IGF2BP2, RIOK1, TMEM62, CSNK1G3, BBS7, DIRC1, HOXC6, HOXC4, ZNF654, TRAM2, PDS5A, POMGNT1, TRIM56,
MME, ZNF14, VASN, TMOD3, TPM4, EIF2AK4, SMU1, PMS2, ANAPC1, RUNX2, CDKN2AIP, LAMC1, BECN1, ATP5IF1, EXOSC2, ARF6, DUSP11, GNB4, FBXO11, XPOT, CITED2, SYNCRIP, FOXD1, NDUFA13, ZNF805,
PCDHGB4, MCRIP2, NDUFA3, CNOT6, SIRT3, ZNF773, UTP3, DNTTIP2, ALG11, ZNF425, C6orf120, CLMP, CRYBG1, GPR176, ANKRD11, PRMT5, ZNF823, PUS7, NOP14, TMX3, CCDC159, KCTD9, PMM2, SETD2, PCDHGA11,
NDUFS8, ZBTB35, PRPF40A, DCLRE1C, CHD8, AASDH, ZNF561, FAM133B, RBM27, DHX38, ABCE1, PHPT1, PRKDC, UCK2, TOR1A, WDR4, EP300, ACAP2, TWIST2, CHML, BLZF1, ZNF180, ZNF526, ZBTB2, HNRNPUL2
